ZNF880 (zinc finger protein 880)
Homo sapiens, ChEA3 tissue library, circulatory

Content: genes co-expressed with the factor in samples of this tissue

Co-expressed genes (300):
PNPLA8, TSC22D1, TAX1BP1, ZNF528, ZBTB41, DYNC2I1, AHI1, ZMYM5, UBL3, ARRDC4, SOD2, NR3C1, BHLHE41, ZBTB43, DRC9, IFRD1, GPBP1, SMIM14, ZNF415, CREG1, HIVEP2, ZNF558, PPP1R2, MAP3K8, TBC1D23,
LAMTOR3, ZNF567, GEM, ZNF136, SULT1C2, NEK1, WTAP, ZNF226, ZNF25, RP11-353N4.5, CCDC91, GLRX, CFAP97, TENT5A, SYTL2, OXR1, HS3ST2, ARFGAP3, PIGP, FRS2, ZHX1, NSUN6, JMY, DYNLT3, FYRD1,
GPNMB, BMPR1A, SH3YL1, ACTR6, EVI5, SAV1, SHOC2, ST18, ASAH1, MAP9, BEST1, MIA2, TRMT13, IAH1, ZNF404, IFT80, BLTP3B, AZI2, TNFAIP8, SLCO3A1, RLF, PTPRO, CNST, TUT7, ELOCP21,
CLK4, CD80, SNX10, CHURC1, CCDC186, AUH, PSD3, BEND6, AC093642.5, DSE, CDC73, IGSF6, SPP1, DDX59, ZFP82, ECEL1, ZNF846, IFT38, CSTA, TRAV6, XIAP, DCLK3, SSPN, SMC5, DTWD1,
RRAD, ZNF548, AOPEP, C1orf162, UBXN2A, NIPSNAP3B, MOSPD2, CTBS, CYP1B1, RABGEF1, GGNBP2, CD300LF, COQ10B, CHCHD2P4, LONRF1, KMT5B, ZNF12, POLK, CA2, CYLD, ANKRD49, PIM1, ELF2, SULT1C3, PLA2G7,
NKIRAS1, MRPS31P5, AC109638.1, SPAG9, TIPARP, GOLGB1, ZNF841, DNAI7, ZNF550, LNPK, FER, CCDC110, CTC-554D6.1, CTD-2262B20.1, TRIM23, HMGB1P21, EFHC2, THUMPD3, UBE3A, RNF13, CD83, GK5, CREBRF, TTC3, KRTAP3-2,
TNFAIP6, MDFIC, RSRC2, HEY1, CCDC102B, SLU7, IGIP, RP11-686D22.10, DLEU7, RAB22A, THAP6, MS4A4A, RPS15AP6, ATXN1, KMO, RP11-294J22.5, UNCX, AHR, MAP4K3, RP11-368J21.3, DEPTOR, RP11-474D14.2, TNFRSF9, KLHL15, NBPF14,
CCDC66, NCF2, EPM2AIP1, SGIP1, PBLD, MTCO2P2, PLEKHA2, CCDC82, ZDHHC17, PKD2L2, FAM177A1, WI2-1896O14.1, ZBTB1, CLLU1-AS1, RP11-361A23.2, IL2RA, SLC4A10, HIGD1B, ARL14EP, RP11-30B1.1, RP11-139K1.2, COX7A1, BP-2189O9.2, TRBV20-1, ZNF655,
CD72, ZNHIT1P1, ZNF644, GFPT1, APOE, HLA-DRB7, SLAIN2, DYRK3, TXNP3, TSLIG1, RP11-925D8.3, SLC2A13, NFE2L2, KAT6B, BORCS7, TMEM167A, AC024060.1, IL26, PRDM1, TVP23CP1, DLX5, MALT1, CAPN7, CCL18, RP11-251G23.2,
KLF10, FAM133A, HSPE1P1, CCSER2, ZNF781, RPL26P31, TMEM167B, GADD45B, PRKG1, TUBE1, CCL3L1, MMP12, SOCS5, BBIP1, FTLP2, TM4SF19-DYNLT2B, ALG13, MINDY2, RP11-471J7.1, FOLR2, DPYS, UGCG, ETFDH, THUMPD2, MXI1,
FCER1G, TRIQK, RP11-758G22.1, ID2, NPIPB15, SFRP2, ZBTB21, RORA, ENAH, ACSM5, PTS, RP11-807C20.2, TRDC, C3orf80, FUNDC2, MTCYBP4, KIAA0232, ALKAL2, RB1CC1, PPP1R12A, ZNF44, RBAK, SIK3, IFI30, SPHAR,
LY86, CDC37L1, ZNF791, FNIP2, MR1, GCNA, TULP4, VCPKMT, METTL6, RP4-591B8.2, HDIP1, CSRP2, C1QA, FEM1B, CAGE1, NFKBIA, NCF4, NFKBIZ, FAM177A1P1, ADGRB3, DORIP1, ERCC6L2, SNRPGP14, ERBIN, EAF2
